# chloride:bicarbonate antiporter activity

Organism: Xenopus laevis
Source: Gene Ontology annotations
Aspect: molecular function
Evidence codes: IEA electronic annotation

Enables the transfer of a solute or solutes from one side of a membrane to the other according to the reaction: chloride(in) + HCO3-(out) = chloride(out) + HCO3-(in).

Genes annotated directly (1):
- slc4a9.L (solute carrier family 4 member 9 L homeolog): enables, IEA

Identifier: GO:0140900
Synonyms: bicarbonate:chloride antiporter activity; chloride:hydrogencarbonate antiporter activity
Parent terms: is a solute:inorganic anion antiporter activity; is a chloride transmembrane transporter activity; is a bicarbonate:monoatomic anion antiporter activity
